# gtpase binding

Organism: Homo sapiens
Source: Harmonizome dataset GO Molecular Function Annotations 2015
Set type: molecular function

Interacting selectively and non-covalently with a GTPase, any enzyme that catalyzes the hydrolysis of GTP. (Gene Ontology, GO_0051020)

Genes (237):
AP1G1, FGD2, DENND5A, ALS2CL, XPO6, RAPGEF6, RAB11FIP5, RCC2, TNPO1, NOXA1, AP3M1, GNB2, RABGEF1, ECT2, PAK3, YBX3, RGP1, XPOT, MICALL1, DIAPH1, RAB3D, FGD5, BRK1, RABGAP1L, ARFIP2,
RASA1, GDI1, EPS8, FMNL3, OPTN, RGPD8, RASGRP3, ANKFY1, GOLGA4, DOCK10, IQGAP3, ADCYAP1R1, RHOBTB3, DAAM2, IPO5, MAP2K1, RHOH, MAPKAP1, MYO5B, RAP1GAP, IPO7, RAB11FIP4, ANKRD27, SH3BP4, BIN1,
DGKI, TBC1D20, ANXA2, PFN1, SYTL3, SRGAP3, RIN1, MYRIP, RAP1A, FMNL1, RAB11FIP3, ITPKA, OCRL, IPO11, MYO1C, ABCA1, PLCE1, DOCK9, WHAMM, ATP6AP1, PIH1D2, ABI2, RANBP10, XPO5, NOX1,
SORL1, EVI5L, C15orf62, CIMAP3, NDRG1, DVL1, GGA3, MARCHF5, BICDL1, WASF1, RAB3GAP1, IPO13, FGD4, CYFIP1, TAMALIN, BRAF, UNC13D, RAC1, RANBP9, SH3GL1, CSE1L, RTKN, RAB3GAP2, GNB3, GGA2,
CIT, IPO9, RAB11FIP2, EVI5, RIMS2, MICALL2, RABGAP1, MYO5A, BIRC5, ULK1, RABGGTA, LRRK2, PARD6A, RANBP17, PKN1, NCF2, SYTL1, C9orf72, FGD1, EHD1, RANBP2, RAB11FIP1, XPO1, RAF1, PEX5,
RAPGEF4, SPHK2, RUSC2, RALBP1, FMNL2, DIAPH3, ROCK1, RAB3A, AKAP13, GNB1, BICD1, ARHGAP4, RPH3AL, LSM2, USP6NL, CDC42EP1, SRGAP1, GDI2, EXOC2, TBC1D30, MAP3K11, PRKCH, DOCK11, AFDN, RABGGTB,
DAAM1, NPC1L1, DIAPH2, RNF41, RGL3, FLNA, DRC4, RIMS1, VPS41, EXOC5, IPO8, DMXL2, CDC42EP5, MLPH, GOLGA5, FGD6, TNFAIP1, ALS2, RAB7A, KPNB1, FER, ACAP2, NGFR, DOCK7, TRIOBP,
SYTL5, BICD2, BNIP3, IPO4, KCTD13, HPS6, SGSM3, RILP, CIB1, ARHGEF2, MICAL3, MICAL1, DAPK3, RANGRF, RBSN, TNPO2, RAB8A, IQGAP2, CDC42EP3, RPH3A, RIN3, PTPRN, PEX5L, TMEM127, CDC42EP4,
RANBP1, RANBP3, IQGAP1, FGD3, SOD1, KIF3B, SLC6A4, NSF, CDKL5, INF2, CDC42EP2, NCKAP1, CHML, BICDL2, HACE1, EXOC4, TBC1D21, KIF16B, XPO7, ROCK2, SRGAP2, TBC1D7, RIC1, NXT1, RAB34,
SYTL2, NET1, SGSM2, ERC1, ARHGEF16, CHM, SYTL4, PDE6D, EXOC8, DOCK4, CDC42BPB, USP33

Link: http://amigo.geneontology.org/amigo/term/GO:0051020
